Organism: Homo sapiens
Source: Gene Ontology annotations
Aspect: molecular function
Evidence codes: IBA biological aspect of ancestor; IDA direct assay; IEA electronic annotation; TAS traceable author statement

Genes annotated directly (9):
- PTAFR (platelet activating factor receptor): enables, IEA
- SCARB1 (scavenger receptor class B member 1): enables, IDA PMID:12651854
- CD180 (CD180 molecule): enables, IDA (directly positively regulates coreceptor activity) PMID:12714520
- LY96 (lymphocyte antigen 96): enables, IDA PMID:19252480; IBA
- TLR2 (toll like receptor 2): contributes to, IDA (part of toll-like receptor TLR1:TLR2 signaling pathway; occurs in plasma membrane raft; directly positively regulates protein-macromolecule adaptor activity) PMID:16880211; IDA (part of toll-like receptor TLR6:TLR2 signaling pathway; occurs in plasma membrane; has input bacteriocin; directly positively regulates signaling adaptor activity) PMID:16880211 | enables, TAS PMID:11518816
- TLR6 (toll like receptor 6): contributes to, IDA (part of toll-like receptor TLR6:TLR2 signaling pathway; occurs in plasma membrane; has input bacteriocin; directly positively regulates signaling adaptor activity) PMID:16880211
- CD14 (CD14 molecule): enables, IDA (has input S-[2,3-bis(palmitoyloxy)propyl]-Cys-Ser-Lys-Lys-Lys-Lys) PMID:15294986
- TLR4 (toll like receptor 4): enables, IDA PMID:19252480; IBA
- TLR1 (toll like receptor 1): contributes to, IDA (part of toll-like receptor TLR1:TLR2 signaling pathway; occurs in plasma membrane raft; directly positively regulates protein-macromolecule adaptor activity) PMID:16880211

GO term: lipopolysaccharide immune receptor activity
Combining with a lipopolysaccharide and transmitting the signal across the cell membrane to initiate an innate immune response. Lipopolysaccharides (LPS) are major components of the outer membrane of Gram-negative bacteria, making them prime targets for recognition by the immune system.
Identifier: GO:0001875
Synonyms: LPS receptor activity
Parent terms: is a pattern recognition receptor activity
